Gene set: PC(20:5(5Z,8Z,11Z,14Z,17Z)/20:4(5Z,8Z,11Z,14Z))
Species: Homo sapiens
Database: Harmonizome dataset HMDB Metabolites of Enzymes
Link: http://www.hmdb.ca/metabolites/HMDB08509
Set type: metabolite
Association: protein-metabolite associations by manual literature curation
Measurement: association by literature curation

Genes (77):
ABCB4 APOA5 ARFGAP1 ATP10A ATP10B ATP10D ATP11A ATP11B ATP11C ATP8A1 ATP8A2 ATP8B1 ATP8B2 ATP8B3 ATP8B4 ATP9A BDH1 CEPT1 CHKA CHPT1 CLC LCAT LPCAT1 LPCAT2 LPCAT3
LRAT LYPLA1 LYPLA2 MOGAT2 PCTP PCYT1A PCYT1B PEBP1 PEBP4 PEMT PITPNA PITPNB PITPNM1 PITPNM2 PITPNM3 PLA2G10 PLA2G12A PLA2G12B PLA2G15 PLA2G1B PLA2G2A PLA2G2C PLA2G2D PLA2G2E PLA2G2F
PLA2G3 PLA2G4A PLA2G4B PLA2G4C PLA2G4D PLA2G4E PLA2G4F PLA2G5 PLA2G6 PLB1 PLCD3 PLD1 PLD2 PLD3 PLD4 PLD6 PLSCR1 PLSCR2 PLSCR3 PLSCR4 PLSCR5 PLTP PNPLA6 PTDSS1 SCGB1A1
SGMS1 SGMS2
